Set: GOMF_AMP_ACTIVATED_PROTEIN_KINASE_ACTIVITY
Species: Mus musculus
Database: MSigDB 2026.2.Mm, GO molecular function
Description: AMP-activated protein kinase activity
Exact source: GO:0004679

Members (7):
- Prkaa1 (protein kinase, AMP-activated, alpha 1 catalytic subunit)
- Prkaa2 (protein kinase, AMP-activated, alpha 2 catalytic subunit)
- Prkab1 (protein kinase, AMP-activated, beta 1 non-catalytic subunit)
- Prkab2 (protein kinase, AMP-activated, beta 2 non-catalytic subunit)
- Prkag1 (protein kinase, AMP-activated, gamma 1 non-catalytic subunit)
- Prkag2 (protein kinase, AMP-activated, gamma 2 non-catalytic subunit)
- Prkag3 (protein kinase, AMP-activated, gamma 3 non-catalytic subunit)
